hypomyelinating leukodystrophy 17
Xenopus tropicalis, Alliance of Genome Resources disease annotations

A hypomyelinating leukodystrophy characterized by onset in early infancy of microcephaly and lack of overall development that has material basis in homozygous mutation in the AIMP2 gene on chromosome 7p22.

Identifier: DOID:0070404
Synonyms: HLD17
Parent terms: is a autosomal recessive disease; is a hypomyelinating leukodystrophy
Evidence codes: IEA electronic annotation

Associated genes (1):
- aimp2 (aminoacyl tRNA synthetase complex-interacting multifunctional protein 2): implicated via orthology, IEA based on AIMP2 (Hsa)
